Curated Gene Ontology annotations of one organism
Evidence codes: EXP inferred from experiment; ISS sequence or structural similarity

positive regulation of endothelial cell proliferation (biological process, GO:0001938)
- C0K3N4 (Vascular endothelial growth factor A): involved in, ISS

positive regulation of focal adhesion assembly (biological process, GO:0051894)
- C0K3N4: involved in, ISS

A2-type glycerophospholipase activity (molecular function, GO:0004623)
- P51972 (Basic phospholipase A2 APP-D49): enables, EXP PMID:9013608; enables, EXP PMID:28633930

extracellular region (cellular component, GO:0005576)
- P04361 (Basic phospholipase A2 homolog AppP2): located in, EXP PMID:3082870; located in, EXP PMID:28633930
- Q805F4 (Zinc metalloproteinase/disintegrin): located in, EXP PMID:11530017
- P16338 (Disintegrin applaggin): located in, EXP PMID:2510158
- P51972: located in, EXP PMID:3403524; located in, EXP PMID:28633930; located in, EXP PMID:9013608

Organism: Agkistrodon piscivorus piscivorus
